# D-glyceric aciduria

Organism: Rattus norvegicus
Source: Alliance of Genome Resources disease annotations
Evidence codes: IEA electronic annotation

An inherited metabolic disorder characterized by impaired serine and fructose metabolism resulting in elevated excretion of D-glyceric acid that has material basis in homozygous or compound heterozygous mutation in the GLYCTK gene on chromosome 3p21.2.

Associated genes (1):
- Glyctk (glycerate kinase): implicated via orthology, IEA based on GLYCTK (Hsa)

Identifier: DOID:0111626
Synonyms: deficiency of glycerate kinase; D-glycerate kinase deficiency; D-Glyceric Acidemia; D-Glycericacidemia; glycerate kinase deficiency; GLYCTK-RELATED CONDITION
Parent terms: is a autosomal recessive disease; is a carbohydrate metabolic disorder
